Organism: Xenopus laevis
Source: Gene Ontology annotations
Aspect: biological process
Evidence codes: IEA electronic annotation; IMP mutant phenotype; ISS sequence or structural similarity

Genes annotated directly (10):
- ncbp2.L (nuclear cap binding protein subunit 2 L homeolog): acts upstream of or within, IMP PMID:32053595
- pak2.L (p21 protein (Cdc42/Rac)-activated kinase 2 L homeolog): acts upstream of or within, IMP PMID:32053595
- irx2.L (iroquois homeobox 2 L homeolog): acts upstream of or within, IMP PMID:19268445; IEA
- c-answer.L (cold-blooded animal-specific wound epithelium receptor-binding protein L homeolog): acts upstream of or within, IMP PMID:31644900
- irx1.S (iroquois homeobox 1 S homeolog): acts upstream of or within, ISS; IEA
- irx4.L (iroquois homeobox 4 L homeolog): acts upstream of or within, IMP PMID:19268445; IEA
- irx5.L (iroquois homeobox 5 L homeolog): acts upstream of or within, IMP PMID:19268445; IEA
- irx1.L (iroquois homeobox 1 L homeolog): acts upstream of or within, IMP PMID:19268445; IEA
- irx3.L (iroquois homeobox 3 L homeolog): acts upstream of or within, IMP PMID:19268445; IEA
- fbxo45.L (F-box protein 45 L homeolog): acts upstream of or within, IMP PMID:32053595

Genes annotated directly: acts upstream of or within, IEA (17):
clp1.L git1.L git1.S git2.L hspg2.L irx2.S irx3.S irx4.S irx5.S mkx.L mkx.S pals1.L pou3f1.L pou3f2.L pou3f2.S pou3f3.S pou3f4.L

Genes annotated directly: acts upstream of or within, ISS (4):
- bag6.S (BAG cochaperone 6 S homeolog)
- tmx2.S (thioredoxin related transmembrane protein 2 S homeolog)
- ier3ip1.L (immediate early response 3 interacting protein 1 L homeolog)
- bag6.L (BAG cochaperone 6 L homeolog)

Further genes annotated to more specific terms (39):
- plxna4.S (plexin A4 S homeolog)
- ptf1a.L (pancreas associated transcription factor 1a L homeolog)
- nr6a1.S (nuclear receptor subfamily 6 group A member 1 S homeolog)
- hoxd1.S (homeobox D1 S homeolog)
- sall3.S (spalt-like transcription factor 3 S homeolog)
- mettl14.L (methyltransferase 14, N6-adenosine-methyltransferase non-catalytic subunit L homeolog)
- vax2.L (ventral anterior homeobox 2 L homeolog)
- edil3.L (EGF like repeats and discoidin domains 3 L homeolog)
- wnt1.L (Wnt family member 1 L homeolog)
- meis3.S (Meis homeobox 3 S homeolog)
- fgf9.S (fibroblast growth factor 9 S homeolog)
- hesx1.L (HESX homeobox 1 L homeolog)
- fzd4.S (frizzled class receptor 4 S homeolog)
- ctnna2.L (catenin alpha 2 L homeolog)
- foxa4.L (forkhead box A4 L homeolog)
- foxp2.L (forkhead box P2 L homeolog)
- tshz1.L (teashirt zinc finger homeobox 1 L homeolog)
- foxb1.S (forkhead box B1 S homeolog)
- sall4.S (spalt-like transcription factor 4 S homeolog)
- hes7.L (hairy and enhancer of split 7, gene 1 L homeolog)
- sall1.S (spalt-like transcription factor 1 S homeolog)
- sall3.L (spalt-like transcription factor 3 L homeolog)
- agtpbp1.L (ATP/GTP binding carboxypeptidase 1 L homeolog)
- sez6l2.S (seizure related 6 homolog like 2 S homeolog)
- plxna3.L (plexin A3 L homeolog)
- lhx1.L (LIM homeobox 1 L homeolog)
- sez6l.S (seizure related 6 homolog-like S homeolog)
- hesx1.S (HESX homeobox 1 S homeolog)
- polr3e.L (polymerase (RNA) III (DNA directed) polypeptide E (80kD) L homeolog)
- sall1.L (spalt-like transcription factor 1 L homeolog)
- meis3.L (Meis homeobox 3 L homeolog)
- lrp6.L (LDL receptor related protein 6 L homeolog)
- mak.L (male germ cell associated kinase L homeolog)
- plxna4.L (plexin A4 L homeolog)
- foxd1.L (forkhead box D1 L homeolog)
- ndnf.L (neuron-derived neurotrophic factor L homeolog)
- sall4.L (spalt-like transcription factor 4 L homeolog)
- fgf2.L (fibroblast growth factor 2 L homeolog)
- sez6l2.L (seizure related 6 homolog like 2 L homeolog)

GO term: brain development
The process whose specific outcome is the progression of the brain over time, from its formation to the mature structure. Brain development begins with patterning events in the neural tube and ends with the mature structure that is the center of thought and emotion. The brain is responsible for the coordination and control of bodily activities and the interpretation of information from the senses (sight, hearing, smell, etc.).
Identifier: GO:0007420
Parent terms: is a animal organ development; part of central nervous system development; part of head development
Child terms with annotated genes: forebrain development (23); midbrain development (4); hindbrain development (13); midbrain-hindbrain boundary development (6); brain morphogenesis (1)
